Gene list: GOBP_DOLICHYL_MONOPHOSPHATE_BIOSYNTHETIC_PROCESS
Species: Mus musculus
Database: MSigDB 2026.2.Mm, GO biological process
Description: dolichyl monophosphate biosynthetic process
Exact source: GO:0043048

Members (8):
Dhdds, Dhrsx, Dolk, Dpm1, Dpm2, Dpm3, Nus1, Srd5a3
